# Myocardial Reperfusion Injury

Organism: Homo sapiens
Source: Comparative Toxicogenomics Database

Therapeutic target genes (11):
- NOS2 (nitric oxide synthase 2): PMID 12003803, 12087064, 14990356, 19207477, 20828608
- KNG1 (kininogen 1): PMID 2535056, 7856280
- NOS3 (nitric oxide synthase 3): PMID 12354446
- SIRT1 (sirtuin 1): PMID 21060073
- LINC01588 (long independently transcribed non-coding RNA 1588): PMID 35258167
- ATP1A1 (ATPase Na+/K+ transporting subunit alpha 1): PMID 29702141
- AGT (angiotensinogen): PMID 19166939, 2535056
- MIR30C1 (microRNA 30c-1): PMID 34217758
- PPARA (peroxisome proliferator activated receptor alpha): PMID 16411023
- CAT (catalase): PMID 21600015
- ADIPOQ (adiponectin, C1Q and collagen domain containing): PMID 16155579

Marker or mechanism genes (91):
- MIR23B (microRNA 23b): PMID 22050707
- MIR758 (microRNA 758): PMID 22050707
- MIR142 (microRNA 142): PMID 22050707
- MIR362 (microRNA 362): PMID 22050707
- MIR500A (microRNA 500a): PMID 22050707
- MIRLET7I (microRNA let-7i): PMID 22050707
- MIR181C (microRNA 181c): PMID 22050707
- ALB (albumin): PMID 9572063
- MIR28 (microRNA 28): PMID 22050707
- MIR666: PMID 22050707
- MIR411 (microRNA 411): PMID 22050707
- MIR34C (microRNA 34c): PMID 22050707
- TFRC (transferrin receptor): PMID 18549825
- MIR197 (microRNA 197): PMID 22050707
- EDN1 (endothelin 1): PMID 15642760, 16700825
- MIR183 (microRNA 183): PMID 22050707
- ICAM1 (intercellular adhesion molecule 1): PMID 12087064
- CYBB (cytochrome b-245 beta chain): PMID 19207477
- MIR10B (microRNA 10b): PMID 22050707
- NOS2 (nitric oxide synthase 2): PMID 12003803, 12087064, 14990356, 19207477, 20828608
- HIF1A (hypoxia inducible factor 1 subunit alpha): PMID 18549825, 22050707
- VEGFA (vascular endothelial growth factor A): PMID 22050707
- CASP9 (caspase 9): PMID 14998631
- MIR27A (microRNA 27a): PMID 22050707
- MIR207: PMID 22050707
- CASP3 (caspase 3): PMID 14998631
- MIR503 (microRNA 503): PMID 22050707
- MIR376A: PMID 22050707
- MIR744 (microRNA 744): PMID 22050707
- MIR429 (microRNA 429): PMID 22050707
- AGT (angiotensinogen): PMID 19166939, 2535056
- MIR743A: PMID 22050707
- MIR186 (microRNA 186): PMID 22050707
- CASP7 (caspase 7): PMID 14998631
- SORD (sorbitol dehydrogenase): PMID 18549825
- MIR375 (microRNA 375): PMID 22050707
- MIR351: PMID 22050707
- MIR542 (microRNA 542): PMID 22050707
- MIR433 (microRNA 433): PMID 22050707
- MIR452 (microRNA 452): PMID 22050707
- MIR196B (microRNA 196b): PMID 22050707
- MIR346 (microRNA 346): PMID 22050707
- MIR330 (microRNA 330): PMID 22050707
- MIR15A (microRNA 15a): PMID 22050707
- EPHX2 (epoxide hydrolase 2): PMID 19834332
- MIR301B (microRNA 301b): PMID 22050707
- MIR10A (microRNA 10a): PMID 22050707
- PTEN (phosphatase and tensin homolog): PMID 19038262
- MIR296 (microRNA 296): PMID 22050707
- MIR188 (microRNA 188): PMID 22050707
- MIR451A (microRNA 451a): PMID 22050707
- MIR206 (microRNA 206): PMID 22050707
- VDAC1 (voltage dependent anion channel 1): PMID 25488258
- CCL2 (C-C motif chemokine ligand 2): PMID 12087064
- CASP1 (caspase 1): PMID 14998631
- MIR137 (microRNA 137): PMID 22050707
- ADRB1 (adrenoceptor beta 1): PMID 10900253
- BAX (BCL2 associated X, apoptosis regulator): PMID 20026869
- MIR21 (microRNA 21): PMID 22050707
- MIR376B (microRNA 376b): PMID 22050707
- MIR532 (microRNA 532): PMID 22050707
- MIR126 (microRNA 126): PMID 22050707
- MIR361 (microRNA 361): PMID 22050707
- MIR193A (microRNA 193a): PMID 22050707
- MIR493 (microRNA 493): PMID 22050707
- MIR327: PMID 22050707
- MIR335 (microRNA 335): PMID 22050707
- MIR582 (microRNA 582): PMID 22050707
- MIR201: PMID 22050707
- MIR369 (microRNA 369): PMID 22050707
- MIR743B: PMID 22050707
- SELP (selectin P): PMID 12087064
- GJA1 (gap junction protein alpha 1): PMID 17445419
- MIR598 (microRNA 598): PMID 22050707
- ATP2A2 (ATPase sarcoplasmic/endoplasmic reticulum Ca2+ transporting 2): PMID 10734148
- MIR672: PMID 22050707
- DIABLO (diablo IAP-binding mitochondrial protein): PMID 14998631
- HMGB1 (high mobility group box 1): PMID 21113057
- MIR741: PMID 22050707
- MIR134 (microRNA 134): PMID 22050707
- MIR331 (microRNA 331): PMID 22050707
- MIR20B (microRNA 20b): PMID 22050707
- MIR27B (microRNA 27b): PMID 22050707
- CASP8 (caspase 8): PMID 14998631
- XIAP (X-linked inhibitor of apoptosis): PMID 14998631
- SLC8A1 (solute carrier family 8 member A1): PMID 15215644
- PLN (phospholamban): PMID 10734148
- COBLL1 (cordon-bleu WH2 repeat protein like 1): PMID 34355838
- MIR337 (microRNA 337): PMID 22050707
- PHLDA3 (pleckstrin homology like domain family A member 3): PMID 34351043
- CASP12 (caspase 12 (gene/pseudogene)): PMID 14998631

Identifier: MESH:D015428
